gastrinoma
Homo sapiens, Harmonizome dataset DISEASES Text-mining Gene-Disease Association Evidence Scores

A neuroendocrine tumor that results_in an overproduction of gastric acid. (Human Disease Ontology, DOID_5577)

Set type: disease
Association: gene-disease associations from automated text-mining of biomedical literature
Measurement: association by text-mining

Genes (33):
- GAST (gastrin)
- MEN1 (menin 1)
- SST (somatostatin)
- PPY (pancreatic polypeptide)
- ATP4A (ATPase H+/K+ transporting subunit alpha)
- ATP12A (ATPase H+/K+ transporting non-gastric alpha2 subunit)
- CHGA (chromogranin A)
- GCG (glucagon)
- SCTR (secretin receptor)
- GRP (gastrin releasing peptide)
- HRH2 (histamine receptor H2)
- VIP (vasoactive intestinal peptide)
- CCK (cholecystokinin)
- INS (insulin)
- ENO2 (enolase 2)
- NMB (neuromedin B)
- PTH (parathyroid hormone)
- RNF7 (ring finger protein 7)
- FFAR1 (free fatty acid receptor 1)
- SRL (sarcalumenin)
- NMBR (neuromedin B receptor)
- MLN (motilin)
- POMC (proopiomelanocortin)
- FMN2 (formin 2)
- PAM (peptidylglycine alpha-amidating monooxygenase)
- CALCA (calcitonin related polypeptide alpha)
- JUND (JunD proto-oncogene, AP-1 transcription factor subunit)
- BBS2 (Bardet-Biedl syndrome 2)
- SYP (synaptophysin)
- CHGB (chromogranin B)
- GLP1R (glucagon like peptide 1 receptor)
- NTS (neurotensin)
- PIDD1 (p53-induced death domain protein 1)
